# oxidative phosphorylation

Organism: Mus musculus
Source: Gene Ontology annotations
Aspect: biological process
Evidence codes: IBA biological aspect of ancestor; IEA electronic annotation; IMP mutant phenotype; ISO sequence orthology

The phosphorylation of ADP to ATP that accompanies the oxidation of a metabolite through the operation of the respiratory chain. Oxidation of compounds establishes a proton gradient across the membrane, providing the energy for ATP synthesis.

Genes annotated directly (8):
- Cox7a2 (cytochrome c oxidase subunit 7A2): involved in, IBA; IEA
- Bcl2l13 (BCL2 like 13): acts upstream of or within, IMP PMID:31266807
- 1700066M21Rik (RIKEN cDNA 1700066M21 gene): involved in, IEA; ISO
- Msh2 (mutS homolog 2): acts upstream of or within, IMP (occurs in cerebral cortex) PMID:16805809; IMP (occurs in hippocampus) PMID:16805809
- Cox7a1 (cytochrome c oxidase subunit 7A1): involved in, IMP PMID:22119795; IMP PMID:22869013; IBA; IEA
- Selenon (selenoprotein N): acts upstream of or within, IMP PMID:32661288
- Ndufs4 (NADH:ubiquinone oxidoreductase core subunit S4): acts upstream of or within, IMP PMID:26824698
- Fxn (frataxin): acts upstream of or within, IMP (occurs in hepatocyte; occurs in liver) PMID:16278235; IMP (occurs in adipose tissue) PMID:17404227

Genes annotated directly: involved in, IEA (16):
- Cox4i1 (cytochrome c oxidase subunit 4I1)
- Cox4i2 (cytochrome c oxidase subunit 4I2)
- Cox5a (cytochrome c oxidase subunit 5A)
- Cox5b (cytochrome c oxidase subunit 5B)
- Cox6a1 (cytochrome c oxidase subunit 6A1)
- Cox6a2 (cytochrome c oxidase subunit 6A2)
- Cox6b1 (cytochrome c oxidase, subunit 6B1)
- Cox6b2 (cytochrome c oxidase subunit 6B2)
- Cox6c (cytochrome c oxidase subunit 6C)
- Cox7b (cytochrome c oxidase subunit 7B)
- Cox7b2 (cytochrome c oxidase subunit 7B2)
- Cox7c (cytochrome c oxidase subunit 7C)
- Cox8a (cytochrome c oxidase subunit 8A)
- Cox8b (cytochrome c oxidase subunit 8B)
- Cox8c (cytochrome c oxidase subunit 8C)
- mt-Co1 (cytochrome c oxidase I, mitochondrial)

Further genes annotated to more specific terms (92):
- Atg5lrt (ATP synthase, H+ transporting, mitochondrial F0 complex, subunit G, retrotransposed)
- Atp5f1a (ATP synthase F1 subunit alpha)
- Atp5f1b (ATP synthase F1 subunit beta)
- Atp5f1c (ATP synthase F1 subunit gamma)
- Atp5f1d (ATP synthase F1 subunit delta)
- Atp5f1e (ATP synthase F1 subunit epsilon)
- Atp5me (ATP synthase membrane subunit e)
- Atp5mf (ATP synthase membrane subunit f)
- Atp5mg (ATP synthase membrane subunit g)
- Atp5pb (ATP synthase peripheral stalk-membrane subunit b)
- Atp5pd (ATP synthase peripheral stalk subunit d)
- Atp5pf (ATP synthase peripheral stalk subunit F6)
- Atp5po (ATP synthase peripheral stalk subunit OSCP)
- Bdnf (brain derived neurotrophic factor)
- Bid (BH3 interacting domain death agonist)
- Coq7 (demethyl-Q 7)
- Coq9 (coenzyme Q9)
- Cox7a2l (cytochrome c oxidase subunit 7A2 like)
- Cyc1 (cytochrome c-1)
- Cycs (cytochrome c, somatic)
- Cyct (cytochrome c, testis)
- Dguok (deoxyguanosine kinase)
- Dld (dihydrolipoamide dehydrogenase)
- Mims2 (mitochondrial inner membrane scaffold 2)
- Mir451a (microRNA 451a)
- Mir451b (microRNA 451b)
- mt-Atp6 (ATP synthase 6, mitochondrial)
- mt-Atp8 (ATP synthase 8, mitochondrial)
- mt-Co2 (cytochrome c oxidase II, mitochondrial)
- mt-Co3 (cytochrome c oxidase III, mitochondrial)
- mt-Cytb (cytochrome b, mitochondrial)
- mt-Nd1 (NADH dehydrogenase 1, mitochondrial)
- mt-Nd2 (NADH dehydrogenase 2, mitochondrial)
- mt-Nd3 (NADH dehydrogenase 3, mitochondrial)
- mt-Nd4 (NADH dehydrogenase 4, mitochondrial)
- mt-Nd4l (NADH dehydrogenase 4L, mitochondrial)
- mt-Nd5 (NADH dehydrogenase 5, mitochondrial)
- mt-Nd6 (NADH dehydrogenase 6, mitochondrial)
- Mtch2 (mitochondrial carrier 2)
- Ndufa1 (NADH:ubiquinone oxidoreductase subunit A1)
- Ndufa10 (NADH:ubiquinone oxidoreductase subunit A10)
- Ndufa11 (NADH:ubiquinone oxidoreductase subunit A11)
- Ndufa12 (NADH:ubiquinone oxidoreductase subunit A12)
- Ndufa13 (NADH:ubiquinone oxidoreductase subunit A13)
- Ndufa2 (NADH:ubiquinone oxidoreductase subunit A2)
- Ndufa3 (NADH:ubiquinone oxidoreductase subunit A3)
- Ndufa5 (NADH:ubiquinone oxidoreductase subunit A5)
- Ndufa6 (NADH:ubiquinone oxidoreductase subunit A6)
- Ndufa7 (NADH:ubiquinone oxidoreductase subunit A7)
- Ndufa8 (NADH:ubiquinone oxidoreductase subunit A8)
- Ndufa9 (NADH:ubiquinone oxidoreductase subunit A9)
- Ndufab1 (NADH:ubiquinone oxidoreductase subunit AB1)
- Ndufb1 (NADH:ubiquinone oxidoreductase subunit B1)
- Ndufb10 (NADH:ubiquinone oxidoreductase subunit B10)
- Ndufb11 (NADH:ubiquinone oxidoreductase subunit B11)
- Ndufb2 (NADH:ubiquinone oxidoreductase subunit B2)
- Ndufb3 (NADH:ubiquinone oxidoreductase subunit B3)
- Ndufb4 (NADH:ubiquinone oxidoreductase subunit B4)
- Ndufb5 (NADH:ubiquinone oxidoreductase subunit B5)
- Ndufb6 (NADH:ubiquinone oxidoreductase subunit B6)
- Ndufb7 (NADH:ubiquinone oxidoreductase subunit B7)
- Ndufb8 (NADH:ubiquinone oxidoreductase subunit B8)
- Ndufb9 (NADH:ubiquinone oxidoreductase subunit B9)
- Ndufc1 (NADH:ubiquinone oxidoreductase subunit C1)
- Ndufc2 (NADH:ubiquinone oxidoreductase subunit C2)
- Ndufs1 (NADH:ubiquinone oxidoreductase core subunit S1)
- Ndufs2 (NADH:ubiquinone oxidoreductase core subunit S2)
- Ndufs3 (NADH:ubiquinone oxidoreductase core subunit S3)
- Ndufs5 (NADH:ubiquinone oxidoreductase core subunit S5)
- Ndufs6 (NADH:ubiquinone oxidoreductase core subunit S6)
- Ndufs7 (NADH:ubiquinone oxidoreductase core subunit S7)
- Ndufs8 (NADH:ubiquinone oxidoreductase core subunit S8)
- Ndufv1 (NADH:ubiquinone oxidoreductase core subunit V1)
- Ndufv2 (NADH:ubiquinone oxidoreductase core subunit V2)
- Ndufv3 (NADH:ubiquinone oxidoreductase core subunit V3)
- Sdha (succinate dehydrogenase complex, subunit A, flavoprotein (Fp))
- Sdhaf2 (succinate dehydrogenase complex assembly factor 2)
- Sdhb (succinate dehydrogenase complex, subunit B, iron sulfur (Ip))
- Sdhc (succinate dehydrogenase complex, subunit C, integral membrane protein)
- Sdhd (succinate dehydrogenase complex, subunit D, integral membrane protein)
- Slc25a51 (solute carrier family 25, member 51)
- Snca (synuclein, alpha)
- Stoml2 (stomatin (Epb7.2)-like 2)
- Uqcc3 (ubiquinol-cytochrome c reductase complex assembly factor 3)
- Uqcr10 (ubiquinol-cytochrome c reductase, complex III subunit X)
- Uqcr11 (ubiquinol-cytochrome c reductase, complex III subunit XI)
- Uqcrb (ubiquinol-cytochrome c reductase binding protein)
- Uqcrc1 (ubiquinol-cytochrome c reductase core protein 1)
- Uqcrc2 (ubiquinol cytochrome c reductase core protein 2)
- Uqcrfs1 (ubiquinol-cytochrome c reductase, Rieske iron-sulfur polypeptide 1)
- Uqcrh (ubiquinol-cytochrome c reductase hinge protein)
- Uqcrq (ubiquinol-cytochrome c reductase, complex III subunit VII)

Identifier: GO:0006119
Synonyms: respiratory-chain phosphorylation
Parent terms: is a aerobic respiration
Child terms with annotated genes: aerobic electron transport chain (62); ATP synthesis coupled electron transport (72); proton motive force-driven mitochondrial ATP synthesis (65)
